EED (embryonic ectoderm development)
Homo sapiens, TransmiR v3, ChIP-seq

Level 1: binding at a predicted promoter (175):
hsa-mir-10396a, hsa-mir-10396b, hsa-mir-10401, hsa-mir-10527, hsa-mir-1185-1, hsa-mir-12136, hsa-mir-1260b, hsa-mir-1288, hsa-mir-1289-1, hsa-mir-1302-10, hsa-mir-1302-2, hsa-mir-1302-3, hsa-mir-1302-8, hsa-mir-141, hsa-mir-1469, hsa-mir-153-1, hsa-mir-181a-2, hsa-mir-181b-2, hsa-mir-181c, hsa-mir-181d, hsa-mir-200c, hsa-mir-21, hsa-mir-22, hsa-mir-23a, hsa-mir-24-2,
hsa-mir-2467, hsa-mir-2681, hsa-mir-27a, hsa-mir-300, hsa-mir-30c-1, hsa-mir-30e, hsa-mir-3128, hsa-mir-3133, hsa-mir-3150a, hsa-mir-3150b, hsa-mir-3155a, hsa-mir-3159, hsa-mir-3173, hsa-mir-3180-3, hsa-mir-3183, hsa-mir-3198-2, hsa-mir-320e, hsa-mir-330, hsa-mir-340, hsa-mir-3605, hsa-mir-3648-1, hsa-mir-3648-2, hsa-mir-3652, hsa-mir-3675, hsa-mir-3679,
hsa-mir-3684, hsa-mir-3714, hsa-mir-376a-1, hsa-mir-376a-2, hsa-mir-376b, hsa-mir-376c, hsa-mir-378i, hsa-mir-3908, hsa-mir-3913-1, hsa-mir-3913-2, hsa-mir-3920, hsa-mir-3921, hsa-mir-3927, hsa-mir-3941, hsa-mir-4256, hsa-mir-4265, hsa-mir-4278, hsa-mir-4292, hsa-mir-4300, hsa-mir-4317, hsa-mir-4325, hsa-mir-4425, hsa-mir-4437, hsa-mir-4439, hsa-mir-4440,
hsa-mir-4441, hsa-mir-4471, hsa-mir-4477a, hsa-mir-4477b, hsa-mir-4493, hsa-mir-4496, hsa-mir-4505, hsa-mir-4511, hsa-mir-4520-2, hsa-mir-4525, hsa-mir-4526, hsa-mir-4640, hsa-mir-4645, hsa-mir-4647, hsa-mir-4654, hsa-mir-4657, hsa-mir-4658, hsa-mir-4659b, hsa-mir-4669, hsa-mir-4688, hsa-mir-4701, hsa-mir-4703, hsa-mir-4705, hsa-mir-4720, hsa-mir-4729,
hsa-mir-4748, hsa-mir-4750, hsa-mir-4753, hsa-mir-4762, hsa-mir-4793, hsa-mir-4797, hsa-mir-4801, hsa-mir-492, hsa-mir-5087, hsa-mir-5190, hsa-mir-548d-2, hsa-mir-548j, hsa-mir-548s, hsa-mir-548u, hsa-mir-556, hsa-mir-5581, hsa-mir-559, hsa-mir-5684, hsa-mir-5688, hsa-mir-5690, hsa-mir-5696, hsa-mir-5699, hsa-mir-5700, hsa-mir-5703, hsa-mir-572,
hsa-mir-582, hsa-mir-590, hsa-mir-606, hsa-mir-6129, hsa-mir-6132, hsa-mir-617, hsa-mir-618, hsa-mir-624, hsa-mir-626, hsa-mir-638, hsa-mir-6516, hsa-mir-6529, hsa-mir-654, hsa-mir-658, hsa-mir-659, hsa-mir-661, hsa-mir-663a, hsa-mir-6724-1, hsa-mir-6724-2, hsa-mir-6724-3, hsa-mir-6724-4, hsa-mir-6731, hsa-mir-6742, hsa-mir-6752, hsa-mir-6770-3,
hsa-mir-6780b, hsa-mir-6793, hsa-mir-6796, hsa-mir-6814, hsa-mir-6819, hsa-mir-6842, hsa-mir-6859-2, hsa-mir-6863, hsa-mir-6867, hsa-mir-6869, hsa-mir-6875, hsa-mir-6880, hsa-mir-7-3, hsa-mir-759, hsa-mir-7704, hsa-mir-7844, hsa-mir-7846, hsa-mir-8065, hsa-mir-8072, hsa-mir-8078, hsa-mir-8089, hsa-mir-944, hsa-mir-9901, hsa-mir-9902-1, hsa-mir-9902-2

Level 2: binding at a promoter supported by high-throughput data (79):
hsa-mir-146a, hsa-mir-3680-1, hsa-mir-6797, hsa-mir-1203, hsa-mir-9-3, hsa-mir-4485, hsa-mir-6512, hsa-mir-3121, hsa-mir-320a, hsa-mir-5006, hsa-mir-4632, hsa-mir-550a-2, hsa-mir-4461, hsa-mir-4518, hsa-mir-4639, hsa-mir-5588, hsa-mir-4642, hsa-mir-1306, hsa-mir-3616, hsa-mir-3192, hsa-mir-548d-1, hsa-mir-1296, hsa-mir-4438, hsa-mir-6812, hsa-mir-6866,
hsa-mir-491, hsa-mir-548o-2, hsa-mir-5089, hsa-mir-1292, hsa-mir-6755, hsa-mir-3651, hsa-mir-3115, hsa-mir-3666, hsa-mir-762, hsa-mir-3682, hsa-mir-3942, hsa-mir-10b, hsa-mir-5691, hsa-mir-3142, hsa-mir-4727, hsa-mir-636, hsa-mir-5001, hsa-mir-1278, hsa-mir-4503, hsa-mir-578, hsa-mir-6859-3, hsa-mir-4782, hsa-mir-3618, hsa-mir-3171, hsa-mir-4434,
hsa-mir-7847, hsa-mir-6771, hsa-mir-5000, hsa-mir-4644, hsa-mir-4774, hsa-mir-4786, hsa-mir-8064, hsa-mir-7855, hsa-mir-6798, hsa-mir-4457, hsa-mir-5009, hsa-mir-6862-2, hsa-mir-6766, hsa-mir-4506, hsa-mir-4435-2, hsa-mir-5094, hsa-mir-6878, hsa-mir-4435-1, hsa-mir-4728, hsa-mir-4470, hsa-let-7g, hsa-mir-2909, hsa-mir-548a-3, hsa-mir-6859-1, hsa-mir-4458,
hsa-mir-6084, hsa-mir-4263, hsa-mir-6877, hsa-mir-630
